Relations of Homo sapiens ART5 in curated interaction databases, through Pathway Commons

ART5 interacts with ADAMTS12 (BioGRID) [PMID 33961781]; ALPG (BioGRID) [PMID 33961781]; ALPI (BioGRID) [PMID 33961781]; ARSA (BioGRID) [PMID 33961781]; BTNL2 (BioGRID) [PMID 33961781]; C1QB (BioGRID) [PMID 33961781]; C1orf54 (BioGRID) [PMID 33961781]; CBLN4 (BioGRID) [PMID 33961781]; CDHR4 (BioGRID) [PMID 33961781]; CFC1 (BioGRID) [PMID 33961781]; CLEC12B (BioGRID) [PMID 33961781]; COLEC11 (BioGRID) [PMID 33961781]; CST11 (BioGRID) [PMID 33961781]; CST9L (BioGRID) [PMID 33961781]; DNASE1L1 (BioGRID) [PMID 33961781]; DPEP2 (BioGRID) [PMID 33961781]; ELSPBP1 (BioGRID) [PMID 33961781]; EPHA7 (BioGRID) [PMID 33961781]; FCGR3B (BioGRID) [PMID 33961781]; FCN3 (BioGRID) [PMID 33961781]; GGH (BioGRID) [PMID 33961781]; IDS (BioGRID) [PMID 33961781]; IGLL5 (BioGRID) [PMID 33961781]; IL22RA2 (BioGRID) [PMID 33961781]; IL5RA (BioGRID) [PMID 33961781].
ART5 interacts with ISLR (BioGRID) [PMID 33961781]; KLK1 (BioGRID) [PMID 33961781]; LCN6 (BioGRID) [PMID 33961781]; LCN9 (BioGRID) [PMID 33961781]; LY86 (BioGRID) [PMID 33961781]; LYZL1 (BioGRID) [PMID 33961781]; LYZL2 (BioGRID) [PMID 33961781]; MFAP4 (BioGRID) [PMID 33961781]; NAAA (BioGRID) [PMID 33961781]; NAGA (BioGRID) [PMID 33961781]; PDGFRA (BioGRID) [PMID 33961781]; PGLYRP3 (BioGRID) [PMID 33961781]; PGRMC2 (BioGRID) [PMID 32296183]; PON2 (IntAct/BioGRID) [PMID 28514442, 33961781]; PRG2 (BioGRID) [PMID 33961781]; RLN1 (BioGRID) [PMID 33961781]; SCGB2A2 (BioGRID) [PMID 33961781]; SDF2L1 (BioGRID) [PMID 33961781]; SFTPC (BioGRID) [PMID 33961781]; SLURP1 (BioGRID) [PMID 33961781]; SPX (BioGRID) [PMID 33961781]; TCTN1 (BioGRID) [PMID 33961781]; TRGV3 (BioGRID) [PMID 33961781]; TSHR (BioGRID) [PMID 33961781]; UGT1A10 (BioGRID) [PMID 33961781].